microRNA set: TPR domain binding (GO:0030911)
Species: Homo sapiens
Database: miEAA, GO Annotations indirect mature

microRNAs (187):
hsa-miR-219a-2-3p hsa-miR-548c-5p hsa-miR-6798-3p hsa-miR-1277-5p hsa-miR-1229-3p hsa-miR-1278 hsa-miR-185-5p hsa-miR-6893-3p hsa-miR-6722-3p hsa-miR-148b-3p hsa-miR-6090 hsa-miR-2115-3p hsa-miR-139-5p hsa-miR-7-1-3p hsa-miR-5590-5p hsa-miR-194-3p hsa-miR-548ad-5p hsa-miR-148a-3p hsa-miR-5011-5p hsa-miR-548ak hsa-miR-3144-5p hsa-miR-4257 hsa-miR-10a-5p hsa-miR-324-3p hsa-miR-186-5p
hsa-miR-4300 hsa-miR-548d-5p hsa-miR-455-3p hsa-miR-378a-3p hsa-miR-3943 hsa-miR-548bb-5p hsa-miR-17-5p hsa-miR-193b-3p hsa-miR-761 hsa-miR-920 hsa-miR-181d-5p hsa-miR-626 hsa-miR-3133 hsa-miR-410-3p hsa-miR-6870-5p hsa-miR-6832-5p hsa-miR-6873-5p hsa-miR-5003-5p hsa-miR-877-3p hsa-miR-214-3p hsa-miR-7111-5p hsa-miR-615-3p hsa-miR-92a-3p hsa-miR-889-3p hsa-miR-371a-5p
hsa-miR-548ay-5p hsa-miR-4690-3p hsa-miR-200c-5p hsa-miR-183-5p hsa-miR-320a-3p hsa-miR-6726-5p hsa-let-7d-3p hsa-miR-374a-3p hsa-miR-548j-5p hsa-miR-4731-3p hsa-miR-6516-3p hsa-miR-548h-5p hsa-miR-4703-3p hsa-miR-4652-5p hsa-miR-205-3p hsa-miR-500b-5p hsa-miR-4489 hsa-miR-4688 hsa-miR-3191-3p hsa-miR-484 hsa-miR-21-5p hsa-miR-499b-5p hsa-miR-6798-5p hsa-miR-421 hsa-miR-3127-3p
hsa-miR-192-5p hsa-miR-548k hsa-miR-6859-5p hsa-miR-485-5p hsa-miR-548au-5p hsa-miR-548l hsa-miR-3619-3p hsa-miR-939-5p hsa-miR-3619-5p hsa-miR-3924 hsa-miR-4716-3p hsa-miR-3675-5p hsa-miR-222-3p hsa-miR-4648 hsa-miR-760 hsa-miR-1909-3p hsa-miR-548as-5p hsa-miR-4724-5p hsa-miR-3674 hsa-miR-4723-5p hsa-miR-6827-5p hsa-miR-30e-5p hsa-miR-548ar-5p hsa-miR-101-3p hsa-let-7b-5p
hsa-miR-6856-5p hsa-miR-550a-3p hsa-miR-4801 hsa-miR-6884-5p hsa-miR-5688 hsa-miR-26b-5p hsa-miR-505-5p hsa-miR-548i hsa-miR-190a-3p hsa-miR-6499-3p hsa-miR-3125 hsa-miR-6847-5p hsa-miR-548ab hsa-miR-548o-5p hsa-miR-1226-3p hsa-miR-656-3p hsa-miR-30a-5p hsa-miR-548y hsa-miR-15b-5p hsa-miR-17-3p hsa-miR-6876-3p hsa-miR-141-5p hsa-miR-497-3p hsa-miR-1343-5p hsa-miR-224-5p
hsa-miR-370-3p hsa-miR-4677-3p hsa-miR-7-2-3p hsa-miR-495-3p hsa-miR-1238-5p hsa-miR-23a-3p hsa-miR-548av-5p hsa-miR-559 hsa-miR-4732-5p hsa-miR-634 hsa-miR-4298 hsa-miR-6510-5p hsa-miR-296-3p hsa-miR-600 hsa-miR-16-5p hsa-miR-1178-3p hsa-miR-6743-5p hsa-miR-6758-5p hsa-miR-548ae-5p hsa-miR-1323 hsa-miR-204-5p hsa-miR-582-5p hsa-miR-362-5p hsa-miR-1302 hsa-miR-501-5p
hsa-miR-34c-5p hsa-miR-548am-5p hsa-miR-6794-5p hsa-miR-6756-3p hsa-miR-185-3p hsa-miR-548w hsa-miR-5698 hsa-miR-4641 hsa-miR-8054 hsa-miR-548ap-5p hsa-miR-6810-5p hsa-miR-152-3p hsa-miR-4530 hsa-miR-4283 hsa-miR-361-5p hsa-miR-5580-3p hsa-miR-93-3p hsa-miR-548aq-5p hsa-miR-335-5p hsa-miR-5685 hsa-miR-1244 hsa-miR-5591-5p hsa-miR-30c-5p hsa-miR-1233-5p hsa-miR-6755-3p
hsa-miR-548a-5p hsa-miR-6826-3p hsa-miR-3916 hsa-miR-3117-5p hsa-miR-6716-5p hsa-miR-6083 hsa-miR-548b-5p hsa-miR-425-5p hsa-miR-375-3p hsa-miR-6778-5p hsa-miR-4679 hsa-miR-25-3p
